regulation of immune response
Homo sapiens, Gene Ontology annotations

Any process that modulates the frequency, rate or extent of the immune response, the immunological reaction of an organism to an immunogenic stimulus.

Identifier: GO:0050776
Parent terms: is a regulation of immune system process; is a regulation of response to stimulus
Regulates: regulates immune response
Child terms with annotated genes: immune response-regulating signaling pathway (387); regulation of adaptive immune response (191); regulation of type 2 immune response (25); regulation of immune response to tumor cell (32); regulation of inflammatory response to antigenic stimulus (40); regulation of humoral immune response (43); regulation of eosinophil degranulation (3); regulation of neutrophil degranulation (5); regulation of memory T cell differentiation (10); regulation of innate immune response (504); regulation of T-helper cell differentiation (43); negative regulation of immune response (200); positive regulation of immune response (655); regulation of antigen receptor-mediated signaling pathway (75); regulation of Fc receptor mediated stimulatory signaling pathway (10); regulation of plasma cell differentiation (5); regulation of T cell activation via T cell receptor contact with antigen bound to MHC molecule on antigen presenting cell (6)
Aspect: biological process
Further genes annotated only to more specific terms: 964
Evidence codes: IBA biological aspect of ancestor; IEA electronic annotation; IMP mutant phenotype; ISS sequence or structural similarity; NAS non-traceable author statement; TAS traceable author statement

Genes annotated directly (14):
- BCL6 (BCL6 transcription repressor): involved in, NAS PMID:16455075
- CD22 (CD22 molecule): involved in, ISS; IEA
- CD276 (CD276 molecule): involved in, NAS PMID:11224528
- DENND1B (DENN domain containing 1B): involved in, ISS; IEA
- FGL1 (fibrinogen like 1): involved in, ISS; IBA
- FKBP1A (FKBP prolyl isomerase 1A): involved in, IMP PMID:2477715
- GPR108 (G protein-coupled receptor 108): involved in, ISS
- IL4 (interleukin 4): involved in, ISS; IBA
- IRF7 (interferon regulatory factor 7): involved in, TAS PMID:21490621
- LAG3 (lymphocyte activating 3): involved in, ISS; IEA
- SH2D1A (SH2 domain containing 1A): involved in, IMP PMID:9774102; IEA
- SLA2 (Src like adaptor 2): involved in, NAS PMID:11696592
- SPPL2A (signal peptide peptidase like 2A): involved in, IMP PMID:16829952; ISS; IEA
- SPPL2B (signal peptide peptidase like 2B): involved in, IMP PMID:16829952

Genes annotated directly: involved in, IEA (19):
NFKBIZ MICB SMAD3 CD40 MICA CD8B CD200 ENTPD7 HCST CD247 VSIR CD8B2 CSK PIANP CD46 SYK BTLA C4BPA FCER1G

Genes annotated directly: involved in, IBA (8):
- SPN (sialophorin)
- CARD14 (caspase recruitment domain family member 14)
- PDCD1 (programmed cell death 1)
- INPP5D (inositol polyphosphate-5-phosphatase D)
- CARD9 (caspase recruitment domain family member 9)
- CARD10 (caspase recruitment domain family member 10)
- OTUD5 (OTU deubiquitinase 5)
- INPPL1 (inositol polyphosphate phosphatase like 1)
